Organism: Bos taurus
Source: Gene Ontology annotations
Aspect: molecular function
Evidence codes: IEA electronic annotation

Genes annotated directly (1):
- NGFR: enables, IEA

Further genes annotated to more specific terms (7):
EDA2R, FAS, TNFRSF11A, TNFRSF18, TNFRSF1A, TNFRSF1B, TNFRSF4

GO term: death receptor activity
Combining with an extracellular messenger (called a death ligand), and transmitting the signal from one side of the plasma membrane to the other to initiate apoptotic or necrotic cell death.
Identifier: GO:0005035
Parent terms: is a transmembrane signaling receptor activity
Child terms with annotated genes: tumor necrosis factor receptor activity (7)
